Periodontal Diseases
Homo sapiens, Enrichr library DisGeNET

Set type: genes associated with a disease
Resource: https://www.disgenet.org

Genes (135):
MMP2, CTSB, TINF2, TNFRSF11B, FGF7, VDR, CCL2, WRAP53, IRF1, CTSC, DKC1, C1R, CD19, SELE, SLC35C1, PPARG, IFNG, RBM45, STAT1, HTRA1, IL17A, MMP13, COL3A1, DHX40, IL1A,
CTLA4, FGF3, FCGR3B, FERMT1, TREM1, HLA-C, CXCL10, IL4, DEFB1, FAM20A, IL18, FCGR3A, TNFSF11, IL10, MPO, TIMP3, MMP3, BRINP3, GORAB, SETD2, CD14, DEFB4A, ISG20, MIR146A, HGF,
LYST, CXCR4, EDN1, CRYGD, TLR4, IL1B, ELANE, TLR2, TNC, MT-CO2, COX8A, IL2RA, IL15, F2RL1, NOTCH2, MIR30E, PARN, CXCL8, IL6, IL7, CAMP, HIF1A, IL21, AP3B1, FGB,
MMP8, CD40LG, CXCL12, PIN1, PADI4, IL17D, IL22, BPI, FN1, MIR106B, ADRB3, PLAU, RTEL1, IL12RB2, CTSD, ALOX15, USB1, SNAP25, CLU, MMP1, LGALS9, NHP2, NAT2, PON1, CTC1,
CFH, VEGFA, S100A2, SLAMF7, DLK1, ALDH2, IL19, HLA-DRB1, BTF3P11, PTGS2, TNF, BDNF, C1S, IL16, NOS3, HSPD1, NLRP3, GOT1, CCR5, APOE, TERT, IL2, PLG, ITGB2, TERC,
CD80, PECAM1, CRP, CXCL16, SERPINE1, HSPA14, IL24, IL1RN, ALPL, NOP10
